# diamine N-acetyltransferase activity

Organism: Sus scrofa
Source: Gene Ontology annotations
Aspect: molecular function
Evidence codes: IBA biological aspect of ancestor; IEA electronic annotation; ISS sequence or structural similarity

Catalysis of the reaction: an alkane-alpha,omega-diamine + acetyl-CoA = an N-acetylalkane-alpha,omega-diamine + CoA + H+.

Genes annotated directly (3):
- A0A287BSV4: enables, IBA
- SAT1 (spermidine/spermine N1-acetyltransferase 1): enables, IEA; ISS
- SAT2 (spermidine/spermine N1-acetyltransferase family member 2): enables, ISS

Shown not to apply (1):
- SAT2 : enables, ISS

Identifier: GO:0004145
Synonyms: diamine acetyltransferase activity
Parent terms: is a N-acetyltransferase activity
